Pathway: tRNA charging
Species: Homo sapiens
Database: Biocyc, Enrichment Map gene sets
Identifier: TRNA-CHARGING-PWY

Genes (38):
VARS2, FARS2, EPRS1, CARS2, GARS1, EARS2, YARS2, QARS1, MARS2, KARS1, VARS1, SARS1, YARS1, AARS1, FARSB, IARS1, WARS1, TARS3, NARS2, WARS2, TARS2, LARS2, LARS1, SARS2, PARS2,
FARSA, IARS2, MARS1, RARS1, RARS2, DARS1, DARS2, TARS1, HARS1, HARS2, NARS1, CARS1, AARS2
